Gene set: Raynaud Phenomenon
Species: Homo sapiens
Database: Harmonizome dataset DisGeNET Gene-Disease Associations
Link: https://www.disgenet.org/browser/0/1/0/C0034735
Set type: disease
Association: gene-disease associations curated from genetic association studies
Measurement: genetic association by data aggregation from genome-wide association and other genetic association studies

Genes (63):
PDE5A, COQ2, S100A12, HIF1A, SDHC, RNASEH2A, PTX3, GSTM2, EGF, ADA2, CDH11, SLC12A3, HTR1B, HLA-DPB1, TRPA1, ACE, CXCL6, TREX1, GSTT1, CRP, EDN1, HLA-DRB1, SSB, RNASEH2C, CALCB,
SPARC, CDH5, IRAK1, TNF, F8, IFNA2, ESR1, RNASEH2B, HMOX1, LBR, C1R, SAMHD1, NOS1, KRT10, GUCY1A1, ANXA5, PTGIR, TRPM8, TNFRSF14, STAT4, C1QA, CALCA, IFIH1, SPP1, ADAR,
IL6, SAFB, VWF, BTG3, RNF125, GAD1, RNPC3, COL4A1, VEGFA, AGXT, SLC29A3, GSTM1, CLCNKB
